Organism: Homo sapiens
Source: ChEA3 tissue library, osteoblast
Content: genes co-expressed with the factor in samples of this tissue

Co-expressed genes (300):
IGF2R, FNIP2, FRY, RHOQ, TMEM127, GPNMB, CCN3, MYO1D, JHY, HEXA, ASAH1, EFHD1, TPP1, KIF13A, SLC38A7, TBC1D2B, STAT1, WASHC5, VPS41, BANK1, RAB29, PPFIBP2, DNASE2, TPCN1, TAOK3,
RETSAT, NIBAN1, RENBP, CCDC149, CIMAP3, SLC36A1, LYNX1, SPART, ATP6V0A1, PLEKHM1, CDC14B, TM4SF20, TCAF1, LYST, ADAMTS5, MANBA, PSAP, VGLL4, PARD3B, LAMP2, ARHGEF10L, TANGO2, PLBD2, LUM, FTCDNL1,
TMEM150A, KIF16B, OR2A3P, CTSK, SNX19, ATP10D, DNAJC6, PFKFB2, LAMP1, PRRG1, STARD5, PMP22, NAGLU, GNS, UPF3AP3, USP53, ENPP2, ANGPTL1, RP11-240G22.1, MYOC, ZNF320, MOSPD2, MARCHF8, C1QTNF5, TSNARE1,
BORCS5, PSEN2, VPS26C, DPP4, HEXB, TAMALIN, PXDC1, SEL1L3, CTNS, HSD17B6, LRRC37A3, CX3CR1, ATXN7L1, LRRC32, TNS3, WASHC2C, PTPRK, TPST2, CTIF, HAPLN3, TMEM192, EPYC, CABCOCO1, SNPH, PPM1H,
HPS5, PCGF5, LIMCH1, PACS2, AFF1, ITPRIPL2, WASHC2FP, CPEB4, HRK, KLHL3, GBA1, TIGD6, LRRC37B, PIP4K2C, RRAGB, CD80, SGIP1, TCAF1P1, ARSG, FEM1AP2, SUSD2, ANKRD30B, CRYM, GALNT11, DAB2,
CARMIL1, ZNF415, NLRP10, MMP11, CLN8, SPRING1, GNAI1, TOM1, IDH1, UNC5C, CLCN6, CCSER2, LEPROT, AC013264.1, TTC28, PEA15, KCNH1, RP11-481H12.1, RAB23, SYT12, CYP2U1, GM2A, EXOC4, TMEM130, EPB41,
CPQ, SLC38A6, SLC41A3, SPIRE1, HOXA10-HOXA9, BACE2, GLMP, PTGDS, NSMAF, TIMM8AP1, DOCK11, EEA1, HABP4, STAM, AKAP6, ITGA11, LRP3, AL513122.2, ITGB2, LMF1, CXADRP3, NPAS1, EXOC6B, RP11-417N10.3, PROS1,
ALS2, CTTN, CIPC, RIMOC1, ABHD4, CREG1, RNF141, PPFIA1, INPP5K, HPS1, TMEM144, LRRC37A16P, PCDHGA1, ZNF468, ADO, NATD1, CTSD, TOLLIP, SLC48A1, KDSR, LYRM9, KATNIP, HLCS, RBM43, CEP104,
HOXC8, ARHGEF11, PRKCE, ZFYVE26, SBSN, BPGM, LMCD1, SCPEP1, RRAGC, SYDE2, MSR1, ZNF737, CALHM5, HS1BP3, BP-2171C21.4, FAM231D, GTF2H1, SPATA13, TPRG1L, PDGFRB, RCBTB1, MINDY1, HERC2, PLA1A, UAP1L1,
FLCN, NAGPA, MGP, SLC49A4, JCAD, RNLS, VAT1, DMGDH, UVRAG, DIP2C, WIPI1, PI4KA, PCDHGA4, MEIS3P1, MFAP3L, MYLK, PLA2G12A, LHFPL6, NPC1, MAN2B2, RHOBTB1, PLEKHH2, CPNE8, CTSB, KIDINS220,
PDP2, ARHGEF6, GSN, MRAS, CD276, EEF1DP3, DOCK4, LEP, FAM117A, SAMD12, RAB11FIP2, MT-ND6, MEIS3P2, PCDHGB4, RPEP6, CTSA, WWC3, WDR19, SNN, ZNF106, PEPD, RHOT1P1, CRYAB, PPM1K, TOM1L2,
WDFY3, NUAK1, STX7, WDR7, MAST3, RAB5B, HMBOX1, TMEM185B, ZDHHC1, KCNK15, SYNPO2, ARHGAP31, FZD4, TBC1D12, EGFLAM, SKAP2, SERINC3, CYB5R1, WASHC2A, EGR2, YAP1P1, PLEKHM2, MTND2P28, CYP2A6, VIT

Transcription factor: EPAS1 (endothelial PAS domain protein 1)
